microRNA set: regulation of Rab protein signal transduction (GO:0032483)
Species: Homo sapiens
Database: miEAA, GO Annotations indirect mature

microRNAs (70):
hsa-let-7b-5p, hsa-let-7e-5p, hsa-miR-1197, hsa-miR-1227-3p, hsa-miR-124-3p, hsa-miR-1249-5p, hsa-miR-1263, hsa-miR-129-5p, hsa-miR-1304-3p, hsa-miR-136-5p, hsa-miR-150-3p, hsa-miR-151a-3p, hsa-miR-181a-5p, hsa-miR-192-5p, hsa-miR-193b-3p, hsa-miR-19b-3p, hsa-miR-2113, hsa-miR-215-3p, hsa-miR-223-5p, hsa-miR-25-3p, hsa-miR-26b-5p, hsa-miR-28-5p, hsa-miR-302f, hsa-miR-3148, hsa-miR-32-5p,
hsa-miR-320a-3p, hsa-miR-335-5p, hsa-miR-33a-3p, hsa-miR-3664-5p, hsa-miR-3672, hsa-miR-3978, hsa-miR-4254, hsa-miR-4639-3p, hsa-miR-4659a-5p, hsa-miR-4659b-5p, hsa-miR-4714-3p, hsa-miR-4775, hsa-miR-4776-3p, hsa-miR-4781-3p, hsa-miR-4783-3p, hsa-miR-496, hsa-miR-500a-3p, hsa-miR-501-3p, hsa-miR-5010-3p, hsa-miR-5189-3p, hsa-miR-548ae-3p, hsa-miR-548ah-3p, hsa-miR-548aj-3p, hsa-miR-548am-3p, hsa-miR-548aq-3p,
hsa-miR-548j-3p, hsa-miR-548x-3p, hsa-miR-550b-2-5p, hsa-miR-5582-3p, hsa-miR-5590-5p, hsa-miR-5692a, hsa-miR-590-3p, hsa-miR-6124, hsa-miR-633, hsa-miR-6515-5p, hsa-miR-6773-3p, hsa-miR-6794-3p, hsa-miR-6797-5p, hsa-miR-6864-3p, hsa-miR-6879-3p, hsa-miR-7849-3p, hsa-miR-8055, hsa-miR-92a-3p, hsa-miR-92b-3p, hsa-miR-98-5p
